Organism: Caenorhabditis elegans
Source: WormEnrichr library GO Biological Process AutoRIF Predicted zscore
Set type: genes predicted for the term from their co-expression with genes already linked to it

Genes (200):
acly-2 acs-13 acs-4 ama-1 apr-1 arid-1 atg-9 attf-3 B0511.12 bath-40 bltp-2 bris-1 C01F1.6 C06A1.4 C10G11.6 C32D5.10 cam-1 cbd-1 cbp-1 cdk-12 ced-3 cept-2 cgh-1 chc-1 cip-2A
clk-2 cmtr-1 cnk-1 cpg-1 cpg-2 cpt-1 crml-1 cye-1 cyld-1 D1044.6 dab-1 dagl-2 dgk-4 dhhc-8 dock-11 efa-6 egg-2 egg-6 egl-27 F31F6.1 F31F6.3 F33E11.3 F41H10.3 F53C11.5 F53F8.5
F54E12.2 F56C9.10 fcho-1 fnip-2 fzr-1 gck-4 gex-3 gfat-1 gfat-2 gld-1 gld-4 gldi-2 glp-1 gpa-16 gsox-1 hcp-1 hecd-1 hex-3 hmp-2 hpo-11 hrde-1 hrpu-1 hum-1 inpp-4B ints-1
itsn-1 kin-4 larp-1 lat-1 lem-2 let-526 let-711 let-765 lex-1 lin-13 lin-36 lin-41 luc-7L3 M01B12.4 M03C11.3 M04F3.5 M106.2 maco-1 mask-1 max-2 mcm-2 mel-11 mel-28 mep-1 mex-1
mrck-1 mrp-4 mrp-7 mtm-10 mtm-3 nhl-2 nmy-2 npp-14 npp-3 npp-7 npp-9 nte-1 par-3 par-4 parp-1 pcf-11 pdzd-8 pipp-4P pis-1 plk-3 plx-1 pod-1 pole-1 ppm-1.D pqn-20
pqn-59 pqn-87 psme-4 ptc-1 puf-10 puf-11 puf-3 puf-5 pup-2 pygl-1 R10E4.11 rbc-2 rbm-26 reps-1 rga-4 rig-4 rin-1 rme-2 rskn-1 sam-10 sas-1 sax-2 sax-7 scav-2 scc-2
scpr-1 sec-16A.1 sel-5 set-16 slmp-1 snf-6 snrp-200 sqv-5 src-1 srgp-1 ssl-1 sumv-1 sup-17 sur-2 T19B4.5 T24B8.7 T24D1.3 taf-6.2 tbc-9 tlk-1 tmem-131 tol-1 tsct-2 tsg-101 uba-2
ubxn-3 unc-34 unc-40 unc-71 vab-1 vps-15 vps-50 W04A8.6 wdr-5.3 wnk-1 Y34D9A.7 Y41D4B.4 Y48G1C.8 Y50D7A.8 Y51F10.3 Y56A3A.16 Y57A10A.31 Y59A8B.21 Y65A5A.2 Y71G12B.13 Y77E11A.7 zfr-1 ZK688.5 ztf-20 zyg-9

Gene list: glycoprotein metabolic process (GO:0009100)
